Gene set: nucleosome assembly (GO:0006334)
Species: Caenorhabditis elegans
Database: WormEnrichr library GO Biological Process AutoRIF Predicted zscore
Set type: genes predicted for the term from their co-expression with genes already linked to it

Genes (200):
abcf-2, acr-5, aex-3, ain-2, alr-1, arrd-25, atf-7, atg-2, attf-4, bug-1, C16A3.6, C17H11.6, C24A8.6, C36E8.4, C47E8.3, camt-1, ceh-20, chd-7, cit-1.2, ckk-1, ckr-2, cls-3, cnt-2, cpna-5, ctn-1,
daf-3, daf-5, dao-5, dct-1, ddr-2, dgk-3, DH11.5, din-1, dip-2, dlg-1, dmsr-1, dop-5, dpy-21, dpy-27, dsh-1, egl-27, egl-30, egl-44, epc-1, epn-1, F10E7.9, F20C5.6, F26F12.3, F32B5.7, F33G12.6,
F46H5.4, F53C3.6, F57A8.1, F57G12.1, F58D5.5, fbxl-1, fkh-7, fmil-1, gbb-1, gei-4, gfrl-1, gpcp-1, hda-4, hlh-30, hpk-1, ilcr-1, jip-1, jmjd-3.1, jnk-1, jph-1, K02A6.3, K09F5.6, K10C3.4, kpc-1, lact-4,
ldb-1, let-526, lgc-31, lin-14, lin-17, lin-59, lit-1, lsy-12, M02E1.1, M03C11.1, M03D4.4, M163.1, madd-2, mef-2, mig-10, mig-38, miz-1, mml-1, mnk-1, mpz-1, myrf-2, ncam-1, ncl-1, ncx-3, ndrr-2,
nep-26, nex-4, nhl-3, nhr-1, nhr-25, nhr-4, nhr-46, nhr-88, nlr-1, nog-1, nol-53, nosr-1, npr-14, nrx-1, nsy-1, ogt-1, olrn-1, osm-3, pdcd-2, pdfr-1, pef-1, pes-4, pha-4, pitp-1, pkn-1,
pmk-2, pmk-3, pqn-53, ptl-1, ptp-1, ptp-3, puf-9, pxd-1, qui-1, R04E5.8, R06C1.6, rbf-1, rga-6, rgs-4, rgs-6, rig-1, rpi-2, scd-1, sea-2, sek-1, sem-4, ser-3, set-16, sipa-1, skr-19,
sma-9, somi-1, spc-1, sqst-1, sup-12, sup-37, T04C9.1, T24B8.3, T28B11.1, T28B8.1, tax-6, tent-5, tir-1, toca-1, toe-4, tpa-1, trk-1, trp-2, unc-10, unc-103, unc-108, unc-13, unc-14, unc-2, unc-44,
unc-49, unc-51, unc-70, unc-73, unc-79, vab-3, vhp-1, W03G11.4, W06H8.6, xbx-5, Y39G10AR.11, Y41D4A.7, Y43F8B.2, Y43F8C.3, Y44A6C.1, Y53F4B.12, Y54G2A.26, Y64G10A.7, Y71A12B.18, zag-1, ZC239.6, ZC443.3, zfh-2, zfp-1, ZK1307.7
